Gene group: Dehydrodolichyl diphosphate synthase complex (DHDDSC)
Species: Drosophila melanogaster
Database: FlyBase gene groups
Identifier: FBgg0001997

Members (2):
- Dhdds (Dehydrodolichyl diphosphate synthase subunit)
- Tango14 (Transport and Golgi organization 14)
